# alkylbase DNA N-glycosylase activity

Organism: Mus musculus
Source: Gene Ontology annotations
Aspect: molecular function
Evidence codes: IBA biological aspect of ancestor; IDA direct assay; IEA electronic annotation; IMP mutant phenotype

Catalysis of the reaction: DNA with alkylated base + H2O = DNA with abasic site + alkylated base. This reaction is the hydrolysis of DNA by cleavage of the N-C1' glycosidic bond between the target damaged DNA base and the deoxyribose sugar to remove an alkylated base, leaving an apyrimidinic or apurinic site.

Genes annotated directly (1):
- Mpg (N-methylpurine-DNA glycosylase): enables, IMP PMID:15177041; IDA PMID:8435858; IMP PMID:9371767; IEA; 1 more

Identifier: GO:0003905
Synonyms: alkylbase DNA glycosidase activity; DNA-3-methyladenine glycosidase II activity
Parent terms: is a DNA N-glycosylase activity
